congenital non-bullous ichthyosiform erythroderma
Homo sapiens, GenCC gene-disease validity submissions

Identifier: MONDO:0019306

Genes (9):
- TGM1 (transglutaminase 1): supportive (autosomal recessive, Orphanet) PMID:12780701
- PNPLA1 (patatin like domain 1, omega-hydroxyceramide transacylase): supportive (autosomal recessive, Orphanet) PMID:22246504
- SDR9C7 (short chain dehydrogenase/reductase family 9C member 7): supportive (autosomal recessive, Orphanet) PMID:28906551
- ABCA12 (ATP binding cassette subfamily A member 12): supportive (autosomal recessive, Orphanet) PMID:18284401 PMID:19262603
- ALOXE3 (arachidonate epidermal lipoxygenase 3): strong (autosomal recessive, Genomics England PanelApp); supportive (autosomal recessive, Orphanet) PMID:12780701
- ALOX12B (arachidonate 12-lipoxygenase, 12R type): strong (autosomal recessive, Genomics England PanelApp); supportive (autosomal recessive, Orphanet) PMID:12780701 PMID:16792775
- SULT2B1 (sulfotransferase family 2B member 1): supportive (autosomal recessive, Orphanet) PMID:28575648
- CERS3 (ceramide synthase 3): supportive (autosomal recessive, Orphanet) PMID:23549421
- NIPAL4 (NIPA like domain containing 4): supportive (autosomal recessive, Orphanet) PMID:20016120
